Organism: Mus musculus
Source: Alliance of Genome Resources disease annotations
Evidence codes: IEA electronic annotation

Associated genes (2):
- Msl3 (MSL complex subunit 3): implicated via orthology, IEA based on MSL3 (Hsa)
- Msl3l2 (MSL3 like 2): implicated via orthology, IEA based on MSL3 (Hsa)

Disease: Basilicata-Akhtar syndrome
A syndromic X-linked intellectual disability characterized by global developmental delay apparent from infancy, feeding difficulties, hypotonia, and poor or absent speech that has material basis in hemizygous or heterozygous mutation in the MSL3 gene on chromosome Xp22.2.
Identifier: DOID:0111838
Synonyms: INTELLECTUAL DEVELOPMENTAL DISORDER, X-LINKED, SYNDROMIC, 36; MRXS36; MRXSBA; MSL3-RELATED CONDITION; syndromic X-linked mental retardation 36; syndromic X-linked mental retardation, Basilicata-Akhtar type
Parent terms: is a syndromic X-linked intellectual disability
